GO term: mitochondrial outer membrane permeabilization involved in programmed cell death
Species: Mus musculus
Database: Gene Ontology annotations
Description: The process by which the mitochondrial outer membrane becomes permeable to the passing of proteins and other molecules from the intermembrane space to the cytosol as part of a programmed cell death process.
Identifier: GO:1902686
Synonyms: mitochondrial outer membrane permeabilization during programmed cell death; mitochondrion outer membrane permeabilization involved in programmed cell death; positive regulation of mitochondrial membrane permeability involved in PCD; positive regulation of mitochondrial membrane permeability involved in programmed cell death; positive regulation of transport across mitochondrial membrane involved in PCD; positive regulation of transport across mitochondrial membrane involved in programmed cell death
Parent terms: is a positive regulation of mitochondrial membrane permeability; part of programmed cell death
Child terms with annotated genes: positive regulation of mitochondrial membrane permeability involved in apoptotic process (11)
Aspect: biological process
Evidence codes: IEA electronic annotation; ISO sequence orthology; ISS sequence or structural similarity

Genes annotated directly (2):
- Ppif (peptidylprolyl isomerase F (cyclophilin F)): involved in, ISS; IEA; ISO
- Spg7 (SPG7, paraplegin matrix AAA peptidase subunit): involved in, ISS; ISO; IEA

Further genes annotated to more specific terms (11):
Bax, Atf2, Eya2, Bloc1s2, Vdac2, Bid, Bcl2l11, Rhot2, Rhot1, Bnip3, Stpg1
